posterior adult midgut progenitor
Drosophila melanogaster, Alliance of Genome Resources curated wild-type expression

A cell that is a progenitor of the adult midgut and is part of the posterior embryonic/larval midgut. These cells occupy a basal position in the midgut epithelium and proliferate during larval stages.

Identifier: FBbt:00000451
Parent terms: is a adult midgut progenitor cell; is a posterior endoderm derivative

Genes expressed here (2):
- pyr (pyramus): (embryonic stage 11, RNA in situ) PMID:22609944
- twr (twisted bristles roughened eye): (embryonic stage 13, RNA in situ); (embryonic stage 16, RNA in situ); 2 more
